Disease: chronic lymphocytic leukemia/small lymphocytic lymphoma
Species: Rattus norvegicus
Database: Rat Genome Database disease ontology annotations
Description: A chronic lymphocytic leukemia that is characterized by the presence of immature lymphocytes in the blood and bone marrow and/or in the lymph nodes.
Identifier: DOID:6354
Synonyms: B-cell lymphocytic leukemia/small lymphocytic lymphoma; CLL/SLL
Parent terms: is a chronic lymphocytic leukemia
Evidence codes: ISO sequence orthology

Genes annotated directly (61):
- Aars2 (alanyl-tRNA synthetase 2, mitochondrial): ISO from ClinVar PMID:28492532
- Abca1 (ATP binding cassette subfamily A member 1): ISO from ClinVar PMID:20093111
- Acot9 (acyl-CoA thioesterase 9): ISO from ClinVar PMID:25741868
- Ampd2 (adenosine monophosphate deaminase 2): ISO from ClinVar PMID:25741868
- Ap5z1 (adaptor related protein complex 5 subunit zeta 1): ISO from ClinVar PMID:25741868
- Card9 (caspase recruitment domain family, member 9): ISO from ClinVar PMID:25741868
- Ccm2 (CCM2 scaffold protein): ISO from ClinVar PMID:25741868
- Cep63 (centrosomal protein 63): ISO from ClinVar PMID:18414213
- Clcn2 (chloride voltage-gated channel 2): ISO from ClinVar PMID:25741868
- Cntnap2 (contactin associated protein 2): ISO from ClinVar PMID:18414213
- Cog2 (component of oligomeric golgi complex 2): ISO from ClinVar PMID:25741868
- Cplane1 (ciliogenesis and planar polarity effector complex subunit 1): ISO from ClinVar PMID:25741868
- Crb2 (crumbs cell polarity complex component 2): ISO from ClinVar PMID:25741868
- Dbh (dopamine beta-hydroxylase): ISO from ClinVar PMID:25741868
- Dbt (dihydrolipoamide branched chain transacylase E2): ISO from ClinVar PMID:25741868
- Dld (dihydrolipoamide dehydrogenase): ISO from ClinVar PMID:25741868
- Dnajb11 (DnaJ heat shock protein family (Hsp40) member B11): ISO from ClinVar PMID:25741868
- Dnajc13 (DnaJ heat shock protein family (Hsp40) member C13): ISO from ClinVar PMID:25741868
- Dnase1l3 (deoxyribonuclease 1L3): ISO from ClinVar PMID:25741868
- Dock8 (dedicator of cytokinesis 8): ISO from ClinVar PMID:28492532
- Ehmt1 (euchromatic histone lysine methyltransferase 1): ISO from ClinVar PMID:28492532
- Eogt (EGF domain specific O-linked N-acetylglucosamine transferase): ISO from ClinVar PMID:25741868
- Exo1 (exonuclease 1): ISO from ClinVar PMID:28492532
- Gars1 (glycyl-tRNA synthetase 1): ISO from ClinVar PMID:26467025
- Gria3 (glutamate ionotropic receptor AMPA type subunit 3): ISO from ClinVar PMID:25741868
- Grik2 (glutamate ionotropic receptor kainate type subunit 2): ISO from ClinVar PMID:25741868
- Hadhb (hydroxyacyl-CoA dehydrogenase trifunctional multienzyme complex subunit beta): ISO from ClinVar PMID:25741868
- Ift54 (intraflagellar transport 54): ISO from ClinVar PMID:25741868
- Itsn2 (intersectin 2): ISO from ClinVar PMID:28492532
- Kank1 (KN motif and ankyrin repeat domains 1): ISO from ClinVar PMID:25741868
- Lyst (lysosomal trafficking regulator): ISO from ClinVar PMID:24033266
- Map3k6 (mitogen-activated protein kinase kinase kinase 6): ISO from ClinVar PMID:25741868
- Map3k7 (mitogen activated protein kinase kinase kinase 7): ISO from ClinVar PMID:28492532
- Megf10 (multiple EGF-like domains 10): ISO from ClinVar PMID:24033266
- Mrpl3 (mitochondrial ribosomal protein L3): ISO from ClinVar PMID:25741868
- Naa50 (N(alpha)-acetyltransferase 50, NatE catalytic subunit): ISO from ClinVar PMID:25741868
- Nsun2 (NOP2/Sun RNA methyltransferase 2): ISO from ClinVar PMID:17576681
- Nup205 (nucleoporin 205): ISO from ClinVar PMID:25741868
- P3h1 (prolyl 3-hydroxylase 1): ISO from ClinVar PMID:25741868
- Pdha1 (pyruvate dehydrogenase E1 subunit alpha 1): ISO from ClinVar PMID:25741868
- Pex1 (peroxisomal biogenesis factor 1): ISO from ClinVar PMID:25741868
- Pgm2 (phosphoglucomutase 2): ISO from ClinVar PMID:25741868
- Piga (phosphatidylinositol glycan anchor biosynthesis, class A): ISO from ClinVar PMID:10087994
- Pum1 (pumilio RNA-binding family member 1): ISO from ClinVar PMID:25741868
- Rab3gap2 (RAB3 GTPase activating non-catalytic protein subunit 2): ISO from ClinVar PMID:25741868
- Rars2 (arginyl-tRNA synthetase 2, mitochondrial): ISO from ClinVar PMID:25741868
- Rasa2 (RAS p21 protein activator 2): ISO from ClinVar PMID:25741868
- Recql4 (RecQ like helicase 4): ISO from ClinVar PMID:17576681
- Ripor2 (RHO family interacting cell polarization regulator 2): ISO from ClinVar PMID:25741868
- Sec63 (SEC63 protein translocation regulator): ISO from ClinVar PMID:25741868
- Slc39a7 (solute carrier family 39 member 7): ISO from ClinVar PMID:25741868
- Smarcal1 (SNF2 related chromatin remodeling annealing helicase 1): ISO from ClinVar PMID:25741868
- Sp110 (SP110 nuclear body protein): ISO from ClinVar PMID:25741868
- Tcof1 (treacle ribosome biogenesis factor 1): ISO from ClinVar PMID:25741868
- Trappc9 (trafficking protein particle complex subunit 9): ISO from ClinVar PMID:25741868
- Uchl1 (ubiquitin C-terminal hydrolase L1): ISO from ClinVar PMID:25741868
- Vps13a (vacuolar protein sorting 13 homolog A): ISO from ClinVar PMID:28492532
- Vps13b (vacuolar protein sorting 13 homolog B): ISO from ClinVar PMID:19006247
- Washc5 (WASH complex subunit 5): ISO from ClinVar PMID:25741868
- Wdr36 (WD repeat domain 36): ISO from ClinVar PMID:25741868
- Xrcc4 (X-ray repair cross complementing 4): ISO from ClinVar PMID:28492532

Genes annotated directly: ISO from ClinVar (529):
E2f3 Ptk2b Slc22a15 Fam228b Setd9-ps1 Cep43 Fer1l5 Tmem154 Kif21b Bcor Mrto4 Ttll4 Anks1a Mtmr12 Asap1 Stag3 Dgki Trim33 Arid1b Tasor C15h3orf49 Ctbp1 Apc Srek1 Syk
Atg9b Tbpl1 Lrch3 Polm Il12rb2 Eny2 Cdkal1 Cdc42ep3 Cul4b Fmo5 Cfhr4 Cnn3 Trim23 Evc Slc25a46 Wdr54 Tbp Marchf6 Atp13a3 Grid2ip Camk2d Pcm1 Fam135a Lnpep Mrnip
Micu3 Lmln Mtfr1 Slc25a40 Guk1 Ppp1r8 Ufl1 Nkx2-5 Zyg11b Dnttip2 Coxfa4 Arfgef1 Dync1i2 Grb10 Pbrm1 Plxnd1 Bin3 Prrc2c Lrp8 Ttbk1 RT1-CE16 Anks6 Akap7 Nmd3 Tap2
Ca13 Tsen15 Mr1 Hs1bp3 Pim1 Cwc22 Dusp11 Lrba Ctsk Zfp57 Hsp90ab1 Actr8 Ccdc141 Copg2 Tia1 Sh3tc1 Col19a1 Pds5a Fam229b Usp34 Lvrn Rnf123 Brpf1 Cast C17h6orf62
Birc6 Man2a1 Kctd16 Arid4b Rhoh Sfpq Exosc10 Ulk4 Mphosph10 Fbxo5 Foxn2 Zfp148 Irak2 Tmcc1 Cct6a Senp2 Dele1 Ncoa1 Ddost Maged2 Slc35b3 Aamp Znf783 Serinc5 Ptafr
Fzd3 Skic3 Ddx1 Tarbp1 Agfg1 Phf3 Swt1 Psma2 Adcy3 Csde1 Ppp2r3a Slc27a4 Tbxas1 G3bp2 Zfp523 Clhc1 Ppargc1b Elavl2 Vrk2 Dnah11 Phf8 Pvt1 Capg Nod1 Tbc1d9
Mrps15 Nup210l Sestd1 Wdr27 Tmem182 Srp72 Ccnh Bzw2 Dgkd Parp14 Usp24 Slu7 Kifc2 Dync1li1 Nup210 Rtca Brd2 Vps54 Tas1r3 Zfyve9 Atic Hbs1l Pikfyve Slc2a8 Hsf1
RT1-Db1 Plekhm3 Slc23a1 Magi2 Gsdmd Slc71a2 Spc25 Fsaf1 Drosha Rgs14 Tenm1 Sec31a Cntrl Plagl1 Pax5 Dcaf16 Lsg1 Marchf7 Csmd1 Bnipl Cip2a Dennd4b Slamf6 Slc25a25 Dcbld1
Acad9 Hcn3 Col5a2 Sqstm1 Rimoc1 RT1-Bb Anxa4 Wnt9a Slc22a23 Tbrg4 Armcx4 Syne1 Vps28 Nrcam Acsl3 Ddx31 Cyfip2 Pdcd10 Scml4 Usp20 Mterf1 Uxs1 Stk11ip Ddx4 Ubr5
Rbpj Mib2 Spen Gfi1 Abcc10 Nemp2 Mad2l1bp Phf10 Igf2r Clca1 Slc4a5 Ezr Ssb Mon1a Arhgef19 Obscn Aup1 Mdm4 Arhgef33 Crocc Art3 Wdr1 Adamts4 Rnf207 Kcnh7
Dctn6 Mroh5 Rxrb Eps15 Katna1 Dffa Gon4l Abhd18 Snapc4 Dmxl1 Tpr Actl6a Nucleolin Alk L3mbtl3 Arap2 Vps52 Muc17 Tekt2 Stk36 Lrpap1 Arpc1b Ypel5 Ints1 Snrnp48
Irf1 Commd2 Pusl1 Cwc27 Ankmy1 Sdf4 Lamtor4 Piwil2 Cdc14b Ptcd3 Ppil3 Bltp1 Gpr155 Tmem214 Immt Ythdc2 Nol7 Dr1 C5h1orf159 Fastkd2 Prr3 Snd1 Bdp1 Sytl5 Rhoc
Add1 Chd7 Terf1 Decr1 Tmco6 Mboat1 Lmbrd1 Thada Usf3 Hnrnpa2b1 Gabbr1 Adam19 Itgb1bp1 Abhd10 Muc20 Usp19 Tatdn3 Tab3 Gen1 Fbxl18 Dnah6 Fcrl5 Nol6 Inpp1 Kif3a
Idh3g Tln1 Pde4dip Rap1gds1 Akirin2 Gpm6a Nsd3 Gfra2 Irf5 Zfp292 Cox19 Ikbke Sub1 B4galt7 Ubxn2b Trmt10a Fam91a1 Hsd17b4 Mad2l1 Kctd18 Tec Rc3h1 Cemip2 Spin2b Dysf
Smu1 Ubr4 Nsd2 RT1-Ba Capza2 Ythdf3 Unc80 Sema3c Ubap2 Tkt Prg4 Osbpl3 Ehbp1 Casd1 Efr3a Pot1 Dchs2 Ilkap Afg2a Setx Tmem156 Card11 Stap1 Rrp15 Cryz
Neil2 Slc10a3 Ttn Wasl Fhdc1 Cetn3 Tnpo1 Arnt Zranb3 Helq Grik3 Setd2 Carmil1 Mocs1 Dop1a Lsm8 Mapk14 Frg1 Rbm6 Daglb Pask Nup153 Snrpg Tbc1d32 Eml4
Trrap Utp11 Jak2 Hmgcr Kansl3 Fbxo44 Nadk Clec5a Tmem87b Vwc2l Lepr Uba7 Map3k4 Per2 Nsmaf Pola1 Fbxo8 Pnma2 Sele Lrp1b Orc1 Cited2 Utp23 Pkd1l1 Plxna3
Lrrfip1 Acp6 Pou4f2 Tslig2 Kbtbd2 Insig1 Iqcc Slc66a1 Nup133 Lrrfip2 Ppp1r21 Sp100 Cd2ap Brwd3 Ccdc51 Cdk5rap2 Tap1 Baz2b Fnta Il3ra Pappa2 Tmem269 Snx4 Abo Ints7
Vwa5b1 Gstcd Rsph10b Golim4 Naaa Cdhr4 Ercc8 Asb14 C2h1orf162 Cyria Mylk4 Hipk2 Npl Lpl Tmem44 Flot1 Lcn8 Chm Sema6a Rgs12 Rai2 Miip Ppm1b Ncoa2 Cd8a
Macf1 Papolg Ppp2r5d Golga4 Slc38a9 Calu Vipr1 Mgat4b Hpcal1 Stk40 Pdlim5 Matn1 Snapin Sec61g Baz1b Wwp1 Kyat3 Zdhhc11 Eml6 Lyar Cops9 Aco1 Zdhhc21 Pabpc4 Nphp1
Rcor3 Tfb2m Fam184a Slc2a5 Exosc7 Casz1 Elp3 Ttc13 Fbxl6 Cpvl Hhla2 Gpld1 Bank1 Ogfrl1 Crcp Psmb2 Trip12 Ankar Anxa6 Zfp692 Paip2b Akt3 Tube1 Crtc2 Ak9
Tex10 Morc1 Rbm28 Slc36a1
